Organism: Homo sapiens
Source: miEAA, miRTarBase mature

microRNAs (23):
- hsa-miR-101-3p
- hsa-miR-124-3p
- hsa-miR-128-3p
- hsa-miR-149-5p
- hsa-miR-199a-3p
- hsa-miR-199b-3p
- hsa-miR-25-3p
- hsa-miR-30b-5p
- hsa-miR-3129-5p
- hsa-miR-32-5p
- hsa-miR-363-3p
- hsa-miR-367-3p
- hsa-miR-3675-3p
- hsa-miR-3681-5p
- hsa-miR-4434
- hsa-miR-4516
- hsa-miR-4531
- hsa-miR-5703
- hsa-miR-6828-3p
- hsa-miR-6849-5p
- hsa-miR-767-3p
- hsa-miR-92a-3p
- hsa-miR-92b-3p

microRNA set: GFPT2
